Organism: Homo sapiens
Source: Rat Genome Database disease ontology annotations
Evidence codes: IAGP association of genotype and phenotype

Genes annotated directly (1):
- LDB3 (LIM domain binding 3): IAGP from ClinVar; IAGP from OMIM; IAGP from ClinVar PMID:11696561; 19 more

Disease: myofibrillar myopathy 4
A myofibrillar myopathy that has material basis in heterozygous mutation in the ZASP gene on chromosome 10.
Identifier: DOID:0080095
Synonyms: MARKESBERY-GRIGGS DISTAL MYOPATHY; MFM4; zaspopathy
Parent terms: is a autosomal dominant disease; is a myofibrillar myopathy
